# bis(5'-adenosyl)-triphosphatase activity

Organism: Candidozyma auris
Source: Gene Ontology annotations
Aspect: molecular function
Evidence codes: IEA electronic annotation

Catalysis of the reaction: P(1),P(3)-bis(5'-adenosyl) triphosphate + H2O = ADP + AMP + 2 H+.

Genes annotated directly (1):
- B9J08_002554: enables, IEA

Identifier: GO:0047710
Parent terms: is a pyrophosphatase activity
